Organism: Homo sapiens
Source: Harmonizome dataset GO Biological Process Annotations 2023
Set type: biological process
Association: gene-biological process associations from curated gene annotations
Measurement: association by literature curation

Genes (8):
PLIN5 AKT1 SIRT4 SOX9 ACADL APLP2 ACADVL MFSD2A

Set: negative regulation of fatty acid oxidation
Any process that stops, prevents, or reduces the frequency, rate or extent of fatty acid oxidation. (Gene Ontology, GO_0046322)
Link: http://amigo.geneontology.org/amigo/term/GO_0046322
